Set: PMC6329799-41467 2018 8076 MOESM5 ESM.xlsx-down-Gene ID
Species: Homo sapiens
Database: Enrichr library Rummagene signatures
Study: PMC6329799
Set type: gene sets mined from supplementary tables of open-access papers
Resource: https://rummagene.com/

Labelled down (1173):
AACS, ABCA1, ABCA2, ABCA7, ABHD3, ABRACL, ABTB2, ACADM, ACAT2, ACOX2, ACSL1, ACSS2, ACTR1A, ADAM9, ADAR, ADCY4, ADGRB1, ADGRE1, ADORA3, ADPGK, ADRB2, AEN, AHR, AIF1, AK5,
AKIRIN1, ALDH3B1, ALDH4A1, ALG11, ALG8, AMD1, AMER1, AMMECR1L, ANAPC13, ANAPC4, ANGPT4, ANKLE2, ANKRD13D, ANKRD46, ANKRD52, ANO8, ANPEP, ANXA2, ANXA2P2, ANXA5, ANXA8, ANXA8L1, AOC1, AOPEP, AP1G2,
AP1S3, AP4E1, AP5B1, AP5M1, APAF1, APBA2, APOBR, APPBP2, AQP9, ARF4, ARHGAP1, ARHGEF3, ARID3A, ARL1, ARL4C, ARL8A, ARL8B, ARPC5, ARSB, ASB1, ASCC3, ASF1A, ATG16L1, ATG5, ATM,
ATMIN, ATP2B1, ATP5MG, ATP5MGL, ATP5MK, ATP6V0A2, ATP6V0B, ATP6V0D1, ATP6V0D2, ATP6V0E1, ATP6V1A, ATP6V1C1, ATP8B4, AVL9, AZIN1, B2M, B3GNT8, B4GALNT3, BAG5, BAK1, BAMBI, BARX1, BATF, BAX, BAZ1A,
BBS10, BCL2A1, BCL2L1, BCL2L11, BEST1, BICDL1, BIN2, BLCAP, BLOC1S2, BLVRA, BMF, BST1, BST2, BYSL, BZW1, C1GALT1C1, C1RL, C2CD2L, C3, C3AR1, C5AR1, C5AR2, C8G, C8orf44-SGK3, CACNA2D4,
CADM1, CALM1, CALU, CAMK2G, CAMP, CAMSAP2, CAND1, CAPG, CAPN10, CAPN2, CAPN3, CARNMT1, CARS2, CASK, CASP1, CASP8, CAST, CAT, CBX6, CC2D1B, CCDC88B, CCL15, CCL18, CCL2, CCL23,
CCL3, CCL3L1, CCL3L3, CCL7, CCND2, CCND3, CCNE1, CCNE2, CCNJ, CCNT1, CCR1, CCSER2, CD101, CD109, CD244, CD2BP2, CD300C, CD300E, CD300LB, CD300LF, CD46, CD52, CD53, CD63, CD68,
CD82, CD83, CD86, CD93, CDA, CDC25A, CDC26, CDC42EP3, CDC42SE1, CDHR4, CDKN1A, CDR2, CDYL2, CEACAM1, CEACAM5, CEACAM6, CEACAM7, CENPU, CEP55, CERS5, CFL2, CFP, CHI3L1, CHKB, CHMP2B,
CHMP5, CHORDC1, CHPF, CHPF2, CHUK, CILP2, CLDN12, CLDN15, CLDND1, CLEC11A, CLEC5A, CLN6, CLOCK, CLSPN, CMC2, CMPK2, CMTM6, CMTR1, CNOT11, CNPY2, COA7, COL4A2, COL7A1, COL9A2, COMMD5,
COMMD7, COP1, COQ10A, COQ10B, CORO2A, COX7A2, COX7A2P2, COXFA4, CPD, CPEB2, CPT1A, CPT1B, CR1, CR1L, CRACR2B, CREB3L3, CRELD2, CSF1R, CSF3R, CSTB, CTPS1, CTSD, CTSG, CTSH, CTSS,
CX3CR1, CXCR2, CXCR3, CYB561A3, CYBB, CYBRD1, CYCS, CYP4V2, CYTH1, CYTH4, DBN1, DCPH1, DCUN1D3, DDA1, DDI2, DDX3X, DDX5, DDX60, DEGS1, DENND1C, DGUOK, DHCR24, DHRS9, DHX58, DICER1,
DLEU7, DLX1, DNAAF2, DNAJA1, DNAJA2, DNAJB11, DNAJB6, DNAJC5, DNASE1L1, DNASE2, DNHD1, DNMT3A, DNTTIP2, DOCK9, DOK2, DPH3, DPH3P1, DPP3, DUSP4, DYNC1LI2, DYNLL1, DYNLL2, E2F3, EBF1, EDEM2,
EDEM3, EEPD1, EGLN2, EGR1, EHD1, EIF2AK2, EIF5, EIF5A2, ELFN1, ELK3, ELMO3, EMC10, EMILIN2, ENC1, ENDOD1, ENTPD4, ENTPD7, EPDR1, EPHB2, ERG28, ETF1, FAAP20, FABP6, FAM111A, FAM135A,
FAM135B, FAM168B, FAM219A, FAM91A1, FAP, FASTKD2, FASTKD5, FBXL17, FBXL8, FBXO28, FBXO45, FCER1G, FCER2, FCGR1A, FCGR1BP, FCGR3A, FCGR3B, FCGRT, FCMR, FCN1, FCN2, FDPS, FGFR1, FGGY, FGL2,
FGR, FIBP, FKBP11, FLVCR2, FMNL1, FMNL3, FNDC3A, FOS, FOSB, FOSL1, FOXK1, FRY, FTH1, FTL, FUBP1, FUCA1, FURIN, FUT7, FYB1, FYRD1, FZD5, GOLM2, GPR15LG, H1-0, H2AC18,
H2AC19, H2BC13, HACD3, HECW1, HELZ2, HERC6, HEXB, HGSNAT, HIGD1A, HINT1, HIP1, HK3, HM13, HMGCS1, HMOX1, HNRNPAB, HNRNPH1, HOMER3, HOOK2, HPD, HPSE, HSD17B4, HSF4, HSH2D, HSPA1A,
HSPA1B, HSPA1L, HSPA8, HSPG2, HSPH1, HTATIP2, HYAL2, HYAL3, IQCN, JUNB, KATNAL2, KCNAB3, KCND1, KCNE3, KCP, KCTD12, KCTD20, KCTD21, KDELR2, KIAA0319L, KIAA1191, KIF17, KIF3B, KIFC2, KIR2DL1,
KIR2DL2, KIR2DL3, KIR2DL4, KIR2DL5A, KIR2DL5B, KIR2DP1, KIR2DS1, KIR2DS2, KIR2DS3, KIR2DS4, KIR2DS5, KIR3DL1, KIR3DL2, KIR3DL3, KIR3DP1, KIR3DS1, KLC2, KLF10, KLHL15, KLHL17, KLHL18, KLHL21, KLHL30, KRAS, LACC1,
LAMP1, LAMP2, LAP3, LARP4, LAT, LDLRAD2, LETM1, LFNG, LGALS1, LGALS3, LGALS9, LGALS9B, LGALS9C, LIG4, LIMK2, LIN7C, LIPA, LLPH, LPAR2, LPXN, LRG1, LRP10, LRP8, LRPAP1, LRRC45,
LRRC58, LSM1, LSP1, LSS, LST1, LTBP1, LYSET, LYZ, M6PR, MAFB, MAFG, MAGED2, MANF, MAP1LC3B, MAP1LC3B2, MAP3K11, MAP3K12, MAP3K6, MAPRE1, MARCO, MARS2, MAST3, MAT2A, MBOAT7, MCEMP1,
MCL1, MCTP2, MDM2, MEGF9, MEIS3, MEIS3P1, MEIS3P2, MERTK, METTL9, MFN1, MFSD1, MFSD2A, MGAM, MGAT4A, MGLL, MGST1, MGST2, MICALL2, MICOS10-NBL1, MINPP1, MKNK2, MLKL, MLLT11, MLPH, MMD,
MMP14, MMP19, MNDA, MOAP1, MOB1A, MOB3A, MOB4, MOSPD2, MPO, MPP7, MPPE1, MPV17L2, MPZ, MR1, MRAS, MRM2, MRNIP, MROH6, MRPL1, MRPL20, MRPL36, MRPL49, MRPL50, MRPS23, MS4A14,
MS4A3, MS4A7, MSANTD4, MSMO1, MSRB1, MSRB2, MSRB3, MST1, MST1L, MT1X, MT2A, MTAP, MTERF1, MTF1, MTHFS, MTMR11, MTMR6, MVD, MVP, MXD4, MXRA7, MYDGF, MYL12A, MYL12B, MYO15B,
MYO1F, MYOF, NAA20, NAA50, NABP1, NACC2, NADK, NAIP, NAPG, NAT9, NBL1, NCALD, NCAPH2, NCBP2, NCBP2L, NCDN, NCF1, NCF1B, NCF1C, NCF2, NCF4, NCOA4, NCS1, NDST1, NDST3,
NECAP2, NECTIN1, NEU1, NFATC2IP, NFE2, NFIC, NFKBID, NFKBIE, NGRN, NHLRC3, NICN1, NIP7, NIPA2, NIPAL2, NLRC4, NOMO1, NOMO2, NOMO3, NOP2, NOTCH1, NPB, NPLOC4, NPTN, NQO1, NR1D2,
NRG4, NRP1, NSDHL, NT5DC2, NTNG2, NTRK3, NUP35, NUP42, NUP85, NXPE3, OAS1, OAS2, OAS3, OASL, OAT, OCIAD1, OGDH, OLFML2B, OLFML3, OPA3, OPRL1, ORAI2, OSBPL11, OSBPL3, OSM,
OSTM1, OTOF, OTULIN, P2RY2, P2RY6, P4HB, PADI2, PAFAH1B2, PAFAH2, PAK1, PAM16, PANK3, PARP10, PARP14, PARP3, PARP9, PARVG, PCID2, PCLAF, PCNA, PCSK7, PCYOX1L, PCYT1A, PCYT2, PDCD10,
PDE12, PDIA6, PDLIM2, PDP1, PDPK1, PDPK2P, PDXK, PEA15, PFKFB2, PGD, PHACTR2, PHACTR3, PHLDA1, PHLPP2, PHTF1, PHTF2, PICALM, PIGC, PIGK, PIGW, PIK3C2A, PIK3IP1, PIK3R2, PIK3R3, PIK3R5,
PIM3, PINLYP, PITPNC1, PITPNM1, PKNOX2, PLAC8, PLAU, PLB1, PLCB2, PLCL1, PLEC, PLEKHA3, PLEKHA4, PLEKHA6, PLEKHB2, PLEKHM1, PLEKHO1, PLEKHO2, PLIN5, PLK3, PLP2, PLSCR1, PLXDC1, PMM2, PNO1,
PNP, PNRC2, POMP, POMT1, PON2, PORCN, POU2F2, PPARGC1B, PPBP, PPCDC, PPIF, PPP1R18, PPP1R21, PPP1R27, PPP2R1B, PPP4R1, PPP6R3, PRAM1, PRDM2, PRDX5, PRICKLE4, PRKAA1, PRKAR1B, PRKCD, PRMT6,
PRRT4, PRUNE2, PSG1, PSG3, PSG4, PSG6, PSG7, PSG8, PSG9, PSME2, PSTPIP1, PTAFR, PTPN3, PTPRN2, PXK, PYGO2, PYHIN1, QSOX1, RAB18, RAB1A, RAB27B, RAB29, RAB37, RAB39A, RAB4B,
RAB5IF, RAD51D, RALA, RAMAC, RAMACL, RAP1B, RAP1BL, RAP2C, RARS1, RARS2, RASGRF1, RASGRP3, RASSF2, RASSF4, RBFA, RBM25, RBM6, RBMS1, RCBTB2, RDH5, REC8, RELB, RENBP, RER1, RFX8,
RGS18, RGS19, RGS3, RHBDL1, RHOH, RHOQ, RHOU, RIT1, RNASE1, RNASE2, RNASE3, RNASE6, RNF11, RNF126, ROGDI, RP2, RPE, RPEL1, RPL36A, RPL36AL, RPL7L1, RPS27L, RPS6KC1, RRAGC, RRM2,
RRM2B, RRN3, RRN3P2, RRP36, RRS1, RSKR, RSRP1, RTCA, RTL8A, RTL8B, RTL8C, RUNX2, RYR2, S100A11, S100A13, S100A4, S100A6, S100A8, S100A9, S100B, S1PR4, SAC3D1, SACM1L, SAMD9L, SAMHD1,
SAMSN1, SAR1A, SASH3, SAT1, SATB2, SC5D, SCAF1, SCAF11, SCARB1, SCO2, SCPEP1, SCYL2, SDF2L1, SDF4, SDHAF3, SDS, SDSL, SEC16B, SEC23B, SEC61G, SELENOI, SEMA6B, SERINC2, SF3B5, SFT2D2,
SFXN5, SGK3, SH3BGRL3, SH3PXD2A, SH3TC1, SHFL, SHISA5, SIDT2, SIGLEC1, SIGLEC14, SIGLEC24P, SIGLEC5, SIGLECL1, SIRAL1, SIRAL2, SIRPA, SIRPB1, SIRPG, SIRT7, SKAP2, SKIL, SKP1, SLA, SLAIN2, SLC12A7,
SLC12A9, SLC14A2, SLC15A3, SLC15A4, SLC17A5, SLC22A4, SLC22A5, SLC25A1, SLC25A16, SLC25A17, SLC25A20, SLC25A23, SLC25A40, SLC25A44, SLC29A3, SLC2A9, SLC30A1, SLC31A2, SLC35A1, SLC35F2, SLC35F5, SLC36A1, SLC36A4, SLC39A11, SLC45A4,
SLC4A8, SLC66A1, SLC67A1, SLC71A2, SLC7A7, SLC8B1, SLCO2B1, SLCO4C1, SLFN11, SLFN13, SLFN5, SMCO4, SMCR8, SMIM12, SMIM3, SMOX, SMPD1, SNN, SNX10, SNX11, SOCS1, SOCS3, SOCS4, SOD2, SP100,
SPATA2, SPATC1, SPCS3, SPDYE4, SPN, SPOPL, SPP1, SPPL2A, SPTLC2, SPTSSA, SQSTM1, SRGN, SRP19, SRSF1, SRSF3, SRSF6, SRSF7, SRSF8, SRXN1, SSH1, SSH3, SSR3, ST3GAL4, ST3GAL6, STAM,
STAT1, STAT2, STAT6, STK4, STMP1, STX3, STXBP5, STYXL1, SUCNR1, SUCO, SUGP2, SULT1B1, SURF4, SYTL1, SYTL3, TACC1, TAF13, TAGAP, TALDO1, TANK, TBC1D10C, TBC1D2, TBK1, TCF7, TCIRG1,
TCTA, TDG, TDRD7, TENT5A, TFE3, TFRC, TGFBR1, TGM5, TGOLN2, THBD, THEMIS2, TIGAR, TIMCC, TIMM10B, TIMM17A, TIMM23, TIMM23B, TIMMDC1, TKFC, TLCD3A, TLR4, TM7SF2, TMEM127, TMEM138, TMEM165,
TMEM167A, TMEM167B, TMEM245, TMEM250, TMEM59, TMEM87A, TMEM9B, TMOD2, TMSB4X, TNF, TNFAIP2, TNFRSF21, TNFSF14, TNFSF4, TNFSF9, TNNT1, TOB1, TOLLIP, TOMM6, TOR1A, TOR1B, TOR3A, TOR4A, TP53I11, TP53INP2,
TP53RK, TP73, TPCN1, TPCN2, TPD52L2, TPRG1L, TRAF4, TRAK2, TRAM1, TRAPPC14, TRAPPC6B, TREM1, TRHDE, TRIM14, TRIM16, TRIM16L, TRIM21, TRIM35, TRPM2, TRPV2, TSLIG1, TSLIG3A, TSPAN2, TSPAN32, TSPOAP1,
TSPYL1, TSPYL6, TTI2, TTL, TTLL3, TUBA1A, TUG1, TUSC2, TWF1, TWSG1, TXN, TXNDC9, TXNRD1, TYMP, TYROBP, TYW3, UBA3, UBA6, UBA7, UBASH3B, UBE2F, UBE2K, UBE2L6, UBE4A, UBIAD1,
UBL5, UBLCP1, UGCG, UGDH, UHMK1, UMPS, UNKL, UPP1, UQCC4, UQCC5, UQCC6, UQCR10, URB2, USP14, USP18, USP35, USP38, USP41P, USP44, USP46, UTP14A, UTP14C, UTP15, UTP4, VAMP3,
VANGL1, VILL, VKORC1L1, VMA12, VPS18, VSIG4, VSIR, VWA5A, WASHC4, WDR1, WDR37, WDR44, WDR53, WDR82, WIPI1, WRAP73, XTBD1, YIPF6, YKT6, YOD1, YPEL5, YRDC, YTHDF1, YWHAH, ZBTB39,
ZBTB47, ZBTB48, ZC3HAV1, ZCCHC24, ZDHHC12, ZDHHC3, ZDHHC5, ZFP36L1, ZFP91, ZFYVE16, ZFYVE26, ZGPAT, ZHX2, ZMPSTE24, ZNF35, ZNF385A, ZNF438, ZNF638, ZSWIM7, ZSWIM8, ZUP1, ZWILCH, ZWINT
